Organism: Homo sapiens
Source: Harmonizome dataset Reactome Pathways 2024
Set type: pathway
Association: protein-pathway associations from curated pathways
Measurement: association by literature curation

Genes (43):
- ACTA2 (actin alpha 2, smooth muscle)
- ACTG2 (actin gamma 2, smooth muscle)
- ALDH2 (aldehyde dehydrogenase 2 family member)
- ANXA1 (annexin A1)
- ANXA2 (annexin A2)
- ANXA6 (annexin A6)
- CACNA1G (calcium voltage-gated channel subunit alpha1 G)
- CACNA1H (calcium voltage-gated channel subunit alpha1 H)
- CACNA1I (calcium voltage-gated channel subunit alpha1 I)
- CALD1 (caldesmon 1)
- CALM1 (calmodulin 1)
- CAV3 (caveolin 3)
- DYSF (dysferlin)
- GUCY1A1 (guanylate cyclase 1 soluble subunit alpha 1)
- GUCY1A2 (guanylate cyclase 1 soluble subunit alpha 2)
- GUCY1B1 (guanylate cyclase 1 soluble subunit beta 1)
- ITGA1 (integrin subunit alpha 1)
- ITGB5 (integrin subunit beta 5)
- LMOD1 (leiomodin 1)
- MYH11 (myosin heavy chain 11)
- MYL10 (myosin light chain 10)
- MYL11 (myosin light chain 11)
- MYL12A (myosin light chain 12A)
- MYL12B (myosin light chain 12B)
- MYL5 (myosin light chain 5)
- MYL6 (myosin light chain 6)
- MYL6B (myosin light chain 6B)
- MYL7 (myosin light chain 7)
- MYL9 (myosin light chain 9)
- MYLK (myosin light chain kinase)
- PAK1 (p21 (RAC1) activated kinase 1)
- PAK2 (p21 (RAC1) activated kinase 2)
- PDE5A (phosphodiesterase 5A)
- PXN (paxillin)
- SORBS1 (sorbin and SH3 domain containing 1)
- SORBS3 (sorbin and SH3 domain containing 3)
- TLN1 (talin 1)
- TPM1 (tropomyosin 1)
- TPM2 (tropomyosin 2)
- TPM3 (tropomyosin 3)
- TPM4 (tropomyosin 4)
- TRIM72 (tripartite motif containing 72)
- VCL (vinculin)

Set: Smooth Muscle Contraction
A process in which force is generated within smooth muscle tissue, resulting in a change in muscle geometry. Force generation involves a chemo-mechanical energy conversion step that is carried out by the actin/myosin complex activity, which generates force through ATP hydrolysis. Smooth muscle differs from striated muscle in the much higher actin/myosin ratio, the absence of conspicuous sarcomeres and the ability to contract to a much smaller fraction of its resting length. (Gene Ontology, GO_0006939)
Link: https://reactome.org/PathwayBrowser/#/R-HSA-445355
